MYOG (myogenin) (part 3 of 4)
Homo sapiens, GTRD 20.06

Method: at least one ChIP-seq meta-cluster of the factor in the promoter, -1000 to +100 bp from the transcription start site

Bound genes, continued:
EFNA4 ENSG00000234685 PIGS ZNF518A HNRNPLL AP3B1 TIGD2 SEMA5A KSR1 CLEC16A RCL1 ENSG00000271075 BX649601.1 EEF1G ARHGAP24 LURAP1L USP2 ENSG00000229921 FLII AC026470.2 CAND1 PLPP5 LAD1 MT-TS2 DDX28
DDR1 TRAC LOC124904986 KLHDC9 GRB2 SLC25A39 MIR6500 PRMT8 RNU6-526P RPL31P32 DCP2 HLF SLC17A9 FAM20C TMCO4 SLC25A4 PARP10 TCP11L1 CEACAMP7 AC079793.1 LHX4 LMO7 RNU6-1104P RMND5A POU6F1
SDHAF1 SINHCAFP3 C2orf92 PSEN1 THAP9-AS1 RNU1-80P SPARC MYO18A CIMIP1 SGK1 CYP4F29P CCDC142 PALM2AKAP2-AS1 ZSWIM5 HSD3BP2 ZNF775-AS1 FHL1P1 NIPSNAP1 TCEAL4 ENSG00000280048 RPL17 AC009229.1 RERE RNA5SP324 HMGN1
RPH3A AC026191.1 NVL ENSG00000184068 SRSF9 EFHD1 AP000821.1 LOC101927687 HTR3A PPIL4 CHP1 SAR1B AL163953.1 USP4 HDX CLEC2D COLQ RPA3 SNHG11 MIR619 ENSG00000283402 SP7 PPP1R42 ENSG00000254553 CNGA1
LOC105369187 DESI2 LINC00691 ENSG00000257407 RNU6-565P MAD1L1 NEDD4 AC026355.3 NOA1 RELB LRRC30 AFMID RPL39P16 ENSG00000223631 RNA5SP362 PHACTR4 TTLL7 C1QA FAR2 FGFR1OP2 AMPD2 AMFR FNDC1 NF1 AL355095.1
ENSG00000221930 IMPDH2 EVI5L FAM76B ENSG00000263370 GYG1 FRG1BP MRPS36P3 ENSG00000241456 KAZALD1 AC135895.1 AGFG1 AC004943.1 MORC4 PXDNL ENSG00000254860 AC108673.2 AC072039.2 POLG2 AC016717.1 LINC02363 RHOH AP000842.1 TNIK HMGN2
NFATC3 UQCRHP4 PRKD3 MYH15 SRSF10 ASB7 P3H2 ATP5PB HDAC7 ENSG00000234941 CXXC4-AS1 RARRES2 PPFIA1 ENSG00000279022 GON7 RNU6-1031P ENSG00000262879 HEATR6 GRK3 RN7SL356P SDHBP1 ENSG00000257488 MARCHF3 BICRAL ADAMTSL5
LINC02995 PCNX2 AC127002.2 ENSG00000261606 ENSG00000230043 SMIM26 PUS7 MCCC2 TTC39C-AS1 ENSG00000249965 MRPL36 GTF3C6 TOMM6 NSUN6 NME2 UBR4 NAPG RNASE9 CYYR1-AS1 NOL3 MARK2P12 LINC02099 NBPF11 SLC10A7 ENSG00000231541
PRMT2IP ENSG00000256825 PPATP2 AC091564.2 COL6A1 LOC101928008 U2SURP RSPH3 SMG1 Z98752.1 AC107905.1 ACTL10 AF129408.1 SNORD111 LRRC4C ZNF512 TWF2 TDP2 ACSL1 FLNC-AS1 BBLN ZNF286A AC092652.2 AC111182.1 ADAM12
AC007370.2 LTBP1 LINC01668 ENSG00000270775 BLTP1 EGLN3 MIEN1 LINC02537 FMO5 ZBP1 LAYN OTUD7B C9orf85 RSPO3 NNT ENSG00000271569 UBE2V1 LRCH1 ZNF550 KCNE1 MED7 GRK6 ENSG00000264300 GNA12 LOC124902629
RNF139 TBX18 ENSG00000279799 CRKL DNAAF10 TRIM40 HAMP ARPP21 OLFM1 DLGAP1-AS6 GRK3-AS1 ATP5MFP1 ATAD3C YLPM1 RAB13 PRMT6 AC110800.1 MAPK1IP1L PHLPP1 ENSG00000130703 LLGL1 SQLE-DT SLC22A2 AL139316.1 CCDC7
MRFAP1L1 AL159169.3 LINC02420 APH1B TOP2A ENSG00000280028 BBS7-DT RNF150 FCRLB DORIP1 ENSG00000265833 AC074212.1 GYS1 SMAD6 MRPS27 LINC00606 ARFRP1 SSC5D RNF2 NPPA NHERF2 RNU7-79P EHBP1 ENSG00000256708 LCEP1
HELB POM121C IFT80 MPLKIP ITM2C MRM3 MIR3065 PPAN-P2RY11 SPATC1L AC026471.4 C4BPB ZNF30 MIR4632 ENSG00000253819 PPIH RPS13 NOLC1 ENSG00000226166 LAP3 ENSG00000249519 RPS7 SEPTIN1 SSH2 TRIP4 ENSG00000279641
RN7SL350P MCTS1 ARMCX2 SHB STRC AC010422.2 AL035420.3 IFT81 GNAI2 CKS1B AZIN2 AC093689.1 ATP5PD ENTREP1 LRRC37A3 CSNK2B AC108051.1 PSMB6 OR51E1 GNAS LOC124900493 DHRS13 ENSG00000282527 YPEL2 SPC25
AL603839.1 MT-TY AC068196.1 ENSG00000236318 SLC9B2 ENSG00000215790 AL132857.1 ENSG00000265907 LOC107986951 ENSG00000214832 RPS16P2 CRPPA ENSG00000224497 NMT2 PFKFB4 LRRFIP2 LINC01950 GCLC FKTN-AS1 LOC100129434 ATP7BP1 AC079610.1 RNU6-824P CCDC87 ST14
ENSG00000214900 ENSG00000213608 CMTR2 NECTIN3 RNPEP AF107885.2 GMPSP1 R3HDM1 ENSG00000282996 CAPZA2 ENSG00000250346 ATXN7L1 AC092431.1 DNASE1L3 RNU6-1067P MRPL44 BIK YAP1 RNU6-1326P NARS2-AS1 AC068533.3 MFF LYRM9 ENSG00000237265 RN7SKP235
CPVL FNBP1L LINC02310 KMT5C SHOC1 MIR4752 ENSG00000224066 SNHG7 AC006480.2 C11orf98P3 PHKB ZNF503 CENPU TP53AIP1 ENSG00000253227 RNU1-8P SPHK1 ST13 ENSG00000241754 ZNF595 RAB3A TSC1 PER2 ENSG00000247570 CERCAM
UTP25 ENSG00000203395 UBE2M FGF14 ENSG00000225510 ARPC1AP1 TEAD2 ENSG00000262801 UTP11 FUBP3 ERFL ENSG00000265415 PDS5B NUP210L TRABD DLGAP4-AS1 DNAJA3 PLAC1 RNU1-75P ENSG00000279428 AC027801.3 NEB RNU6-485P THBS1 SNCA
HP1BP3 ENSG00000255606 SPPL3 ENSG00000229922 ELOVL4 RBSN CNIH3 DGKB TPI1 ENSG00000262587 ENSG00000228477 ZMYM2 SLC35F5 LOC100422637 AL352979.2 SNHG33 YJU2 PHKG2 MIR4694 LTB4R ENSG00000228872 RTN4IP1 MTND5P14 LIN9 ENSG00000225475
ALKBH5 ENSG00000225979 PPP3CC TRUB1 ZNF586 COSMOC AIG1P1 GHRLOS AP000864.1 AC145207.7 ZSCAN5A-AS1 ZNF207 LINC02093 STRADB ENSG00000279407 SELENOI HNRNPCP7 EDA LOC124900316 AP005432.2 SOBP ENSG00000279265 IGLJ5 AP006287.2 ALG9
ENSG00000216378 TMPRSS7 CMTR1 DNHD1 NFE2L1 MRPS18C LBH CLEC2L FOXJ3 NUDT22 ENSG00000240704 ATPAF2 URM1 SERPINB12 WTAP ZNF18 ADAP2 WDR24 AC034195.1 SEPTIN3 AC099509.2 PMS2CL SRP54 TCOF1 ENSG00000283525
AC110769.1 ELF1 RBM4B PES1 RN7SKP66 AC020611.2 ENSG00000279282 BTBD3 AC012157.2 AC005332.5 ENSG00000267681 TPD52L2 MIR4262 RP9 CCDC174 CTBP2 ADAMTS5 LOC101929408 ENSG00000260836 ENSG00000214976 ASB4 RPL17P13 IQSEC3P3 USP31 PELP1
GIHCG FAM110A MALT1-AS1 PAQR5 ST3GAL1 DUSP10 MAPRE1 ARL14EP EPB41L1 NDUFA11 ENSG00000278004 ACVR2A RNA5SP442 AC010504.1 RNU6-53P LMNTD2 CCDC18 CACYBP MPG MRPS14 ACP6 PLXDC1 BBIP1P1 MIR5696 LOXL2-AS1
FMN1 ENSG00000279154 ENSG00000241990 KAT7 CBLL1-AS1 KRT18P60 BPIFB9P PPP5C LINC01960 ENSG00000227835 LRRK1 ZNF423 ANKRD33BP1 TASP1 ENSG00000244668 SLC39A10 ANP32BP1 CDKL1 FAM149DP ENSG00000228432 ENSG00000275315 LOC124905092 LYSMD4 PUF60 FNDC5
MIR147A LOC105372035 AC010907.2 CIB1 CLPB MOB1A ADCY7 TBC1D1 SRP14 ACSL3 ASIC4 ENSG00000254835 HSP90B1 CNOT7 NAP1L1 LOC105375168 RNU6-675P ACTA1 LRRC47 KBTBD2 DEFB121 AP005271.1 AC007922.3 PJVK ENSG00000257497
DPYD ENSG00000188646 IKZF2 TM6SF1 MGA TMC5 APOA5 TMEM9B HMGB3P31 ACTR1B MCM3 CHMP7 ENSG00000225582 ZNF383 SPAG8 NAT14 STXBP5 RNA5SP239 MIEF2 CALCRL MAFB ACTN3 ENSG00000258981 COX6B1 ZNF148
SCMH1-DT NDUFB11 FTO CDH26 GNAI1 FDFT1 CCDC25 FKBP7 ENSG00000188280 EHD1 FMO1 AC022098.4 NEXN MELTF SCAF4 KLF5 RNU2-39P EXOC4 TRBV20OR9-2 GMNC H2BC15 CNTRL MAPDA ENSG00000237784 ENSG00000248101
ETF1 CREB3L2 IGHVII-22-1 GDF5 SPEF1 VOPP1 CARS1 ENSG00000266549 AC079336.1 ENSG00000280778 TXNRD1-AS1 TRDJ1 ZNF850-DT CDC20B ENSG00000229875 POPDC2 NAMPT-AS1 ENSG00000234832 RNU6-1044P SSNA1 DPP6 NABP1 XRCC5 LAMA3 APBA2
EXTL3-AS1 ENSG00000255401 AC008780.1 SARS2 VLDLR-AS1 RPL15P4 ITFG2 GOT1-DT PGAP4 SLAIN2 VPS8 ENSG00000226314 ENSG00000188985 CATSPERD BBIP1 KCNJ8 RPL6 KIF5A KIDINS220 CGB2 PARP2 COQ6 LOC100420899 PGAM4P2 CTH
NIT1 VPS37C ENSG00000279450 EAF1 ACTR2 CEMIP2 NIF3L1 ENSG00000279724 WLS SF3B6 THNSL2 PPP2R1A AC006205.1 AADAT ZNF106 TRIM21 SLC9A1 WDR62 LINC00652 RPL34P18 LOC391741 LOC100288484 AC009093.2 UTS2 LOC101928516
ENSG00000232265 CLCC1 RAP1GDS1 ENSG00000282950 B9D2 ENSG00000235497 SNORA71D DZANK1 TBC1D19 P2RY1 CIMAP3 ENSG00000231544 LCTL FAM151B-DT ENSG00000228953 MAN1A2 ENSG00000278896 PDE4A AL353708.3 STK40 CFAP144 NTMT1 TRPC4 DAB1 GRM7-AS1
GPHRB SAAL1 RNU5E-1 DENR ENSG00000279273 AC087623.2 CEP192 MCC TNPO1 ZNF672 ARL8A HASPIN PHB1 LOC124901860 FAM168A WNT10A ENSG00000180803 TRIM36 TRPV2 ENSG00000276685 RNASEK MAFA ID2-AS1 LINC02368 MPHOSPH10
STC2 RABEP2 ETFBKMT UCKL1-AS1 AC103925.1 ENSG00000265352 USP44 RNF220 C5AR1 RRP1 APOBEC3D AC092265.1 TNRC6C UFM1 POLR3GL DCAF16 ALKBH1 MIR5687 RPL36P7 OTOF DPP3 TRIM55 TBK1 LOC100421364 LPCAT3
DISC1-IT1 FGD5-AS1 POMGNT1 KIF20A EPM2A-DT VTRNA1-2 ENSG00000214826 AP3D1 LINC01898 GPALPP1 SFRP4 PKD2 CCDC107 AC098850.2 AC025154.1 KREMEN2 TPTE2-AS1 MSH3 RAF1P1 ENSG00000279573 ENSG00000231376 SPTBN5 RXRG ENSG00000254893 QPRT
ISL1-DT SDHAP2 AARS2 RCCD1 BPIFB1 EPB41 AC023669.2 NLRP3 ZNF670-ZNF695 ENSG00000259702 ENSG00000280399 RNA5SP480 PCSK2 DBF4 AIMP1 MIR562 CCL17 ZNF526 CS EXOC8 AIRIM SMC4 WHR1 SPOP YWHAZ
CEP250 ENSG00000258692 AL132655.2 ATP8A2P2 STPG2 ENSG00000230022 GCKR SLC1A1 FBXO4 ENSG00000257379 TTC32 TRIM9 AASDHPPT USP54 ENSG00000263212 LTV1 CLDN5 SMIM14 NAA15 EDIL3 DDX47 AC138932.2 TNS3 TAF1A ENSG00000196605
HSD17B14 CDHR4 KIAA1671 DPY19L1 SIRPB1 CDK2 MLST8 C1D GOLGA8A SERPINH1 ENSG00000274346 RPL9P11 ENSG00000270149 ACAD9 RPLP1 BHMT XRN1 ENSG00000254186 ENSG00000214439 CU104787.1 PCBP4 SERTAD3 COPS2 RNF180 AC007849.1
TOGARAM1 BCKDHA MIR760 CNTN3 ENSG00000271426 SMC6 TFEB ZNF385B MAT1A PGD PRR11 GDA Metazoa_SRP ERAL1 LINC01235 SDC2 ZC3H15 TLE3 SEC24B PSME3IP1 DLG5 NPHS1 TNFRSF11A GPBP1L1 CRIPT
TPT1 BCL11B MCPH1-DT FAM215A ZNF583 FIRRM GSTK1 IFT54 RNF126 LINC01778 LINC01625 BLZF1 AP001007.2 DEAF1 B4GALT7 DNAH9 ZNF222 TNKS PICK1 LIAS FN1 DES TMT1B IFI16 ENSG00000259115
ENSG00000248235 DUOXA2 SETDB2 FOXO4 CCDC71L AC099508.1 ENSG00000237945 LMNB1-DT RFX3 ARSK HMOX1 EML2-AS1 BRI3 ADGRG6 KLK9 ERP44 YRDC MTA3 THAP2 ENSG00000229400 CAAP1 HSPA13 GTF2E1 FGF1 ZDHHC2
ANGPTL1 ZNF564 WIF1 RNA5SP404 CFL2 AC012065.4 PEBP4 PROK1 WSCD1 ENSG00000255992 SMPD4 BTG4 NEUROG2 GLIS3 IFTAP VAMP2 CHUK ENSG00000241690 REPIN1 DDHD1 KAZALD1-DT RNU6-566P OR5H2 LOC100419679 KRT10
AP005482.2 AP2S1 ENSG00000280277 GIGYF2 MADD-AS1 ENSG00000225681 VSIR ARRDC3-AS1 NDUFS5 CRYL1 GOLGA2 COL25A1 LPP-AS2 THAP1 AC093424.1 HPRT1 ERCC6L2 ADCY1 STAT6 E2F5 RPL7AP16 TNFRSF11B ZNF831 TBC1D17 SNORD1C
SETD3 SLC39A1 ZNF343 MIR4287 NUP54 TGFB1I1 SERP1 NXT1 ENSG00000259931 SPATA2 CGGBP1 TAMALIN TCF3 S100A2 AC019118.2 CDC37L1 CCKAR GABPA SLC18A1 SPMIP4 SLC30A9 CACHD1 MYNN ENSG00000266575 MCEE
MICAL3 LRIG2 VTA1 FAM43A SMC2 SMARCAL1 GDF15 MAP2K4P1 MOCS2 CLVS1 DOK3 SLC25A46 SLC38A9 HERC6 MED16 FOXK2 ENSG00000270849 ENSG00000223897 NONO LINC01993 ELOVL5 NAALADL2 WFS1 CYB5R3 SPIRE1
AC023509.3 ENSG00000267662 STX18 ENSG00000277583 ENSG00000232605 ENSG00000235121 TTYH3 TRIML1 USP16 LINC01144 POLD2 BX255923.1 AMPD1 RBM48 RDH14 RRBP1 CREB3L4 ENSG00000263917 EPC1-AS1 ITGB1BP1 SNORA63D SSUH2 RBFOX1 ENSG00000255866 SACK1A-AS1
MIR298 LGALS8-AS1 SND1 PRRC2B ENSG00000237676 BRCA1 ENSG00000236636 AP001046.1 ACSS2 ENSG00000258256 SULF2 AC004801.3 FOXL2NB ERAP1 ENSG00000229717 ENSG00000279023 CCT3 PPP1R3D AL050343.2 LIMCH1 AL121895.2 ZNF282 GFI1B DCTPP1 AL451081.1
LSMEM1 OSBPL10-AS1 CFHR3 GPR142 DENND11 ALG13 MBD5 AL359636.2 PPP1R26-AS1 ENSG00000280537 ENSG00000269749 ENSG00000235214 RAB10 B2M ENSG00000258186 ENSG00000233143 ENSG00000236963 ENSG00000283000 AL133467.4 CLCNKA CWC22 KRTAP9-1 CSDE1 PNCK TACO1
GFI1 SETD9 SPINT2 DOT1L NKIRAS1 EIF2B4 GATB ENSG00000262097 CPT2 RALGAPA2 EIF2A ATP2B1 GDPD1 ENSG00000213060 AMHR2 AL008723.2 AP001172.2 RPS29 RAB11FIP3 RPS2P13 ENSG00000268879 DPH5-DT CSRP1 MIR5588 AL391422.3
GPR78 SRSF2 MRPS7 ZIC1 KDM4A NRXN2 ENSG00000203531 NIPSNAP2 AL359555.1 ST6GAL2 MAN1C1 PIP5K1B ENSG00000253560 ENSG00000251288 ZNF747-DT AC013727.1 DNAJB9 ENSG00000264920 GALNT7 RB1CC1 GJB4 TMEM33 EXOSC8 MIR4432HG ZBTB49
KCTD2 ZMYM3 MIR5587 AL109614.1 ASS1P3 DEF8 LBHD1 AC015967.1 AL157938.2 COQ5 AC008443.4 FAM240B CUTA TP63 UBE4B ASXL1 VAC14 IL1RAP RNU6-1327P RNU5F-1 RRAGD ENSG00000261459 MAPK8IP3 ENSG00000236360 HSPB2
CIRSR GPR137 ENSG00000227857 DEFA5 FOXL1 ENSG00000273806 NUF2 SYNGR3 YTHDF2 LMAN2L HES7 AC024579.1 ZBTB45 MFNG CFAP221 GRHL2 TPD52 SIX4 ZNF225 MPPE1 IFFO2 ENSG00000272896 TPH2 LIN52 SERF1AP1
AGFG2 KIF2A MEF2A UIMC1 DDB1 RASL12 PRKAR1B-AS2 ISY1 BOC DKFZP434A062 HDAC3 LOC124900891 ENSG00000245526 ENSG00000253111 PHLDA1-AS1 MECOM EYA4 CA14 MED15 AC124067.4 LINC01431 AC009097.3 TBC1D22A IGFBP3 ENSG00000245958
TTK DDX42 OR8Q1P AC092436.3 TMEM237 PKN3 TTC9 ENSG00000232117 IL6ST-DT MSL2 MIR6769A STAM-DT ZNF410 ISYNA1 MIR759 LLGL2 ENSG00000260051 ENSG00000280560 PTPRK FHIP1B RHOQ-AS1 ENSG00000233058 WDR11 PPP1R7 GRAMD2B
AC068057.1 RSRC1 DKK2-AS2 ANKRD13A HERPUD2 DACH1 TLCD4 CUL3 ENSG00000231424 PAICS NANP ENSG00000272523 LOC101928893 ENSG00000225940 ENSG00000213574 AL353780.1 AL049541.1 ZNF418 ENSG00000255125 SLC30A6P1 SEM1 LINC01010 STIM1 MTHFR CSTP1
LINC03133 ST7-OT4 SDF2 LINC00242 MRPL33 CTNND2 PRDM2 PRKAG3 PDIK1L LINC03033 ENSG00000278482 WIZ SNTB2 TMEM60 ADAM11 HDLBP SHROOM1 BBS5 ZNF180 ENSG00000267629 ZIC4 FAM133B EIF4E1B MBD6 HYCC1
AC015987.1 GOLPH3 UBTF CCDC102B AC036222.1 SIRAL2 LINC01410 PRNP PSMG2 PLXNA4 ENSG00000228903 SPAG1 LOC105372441 SACK1D EDDM13 RETSAT HAS2-AS1 CARMIL3 MIR375 PPP4R3B INSIG1 FAM174A-DT ANKRD20A5P G3BP1 ENSG00000224260
COX6CP7 BMAL1 KANSL2 ZFP30 STN1 LOC124902847 ENSG00000236459 ARID3B GOLM1 ENSG00000227852 ENSG00000265313 NDUFAF5 AL392172.1 ENSG00000223768 AC073641.1 ZNF337-AS1 ENSG00000267022 AC034187.1 GSKIP NOP56 DYNLT1 AL162394.1 FBXL16 CT75 KDM5A
ARMC7 ATP6V0D1 ENSG00000273872 FPGT DNAAF5 GFAP SPRY2 TRCR1 KRT16P3 AC025165.5 LHFPL3 BPIFB3 MUSK TMEM185A AC008663.3 ENSG00000232675 ATXN7L3 AKAP6 SH2B2 RNU1-32P SNORD12B MIR1302-3 SYNC LOC124900259 SPATA32
NUFIP2 CFAP299 TAMM41 PHYHIP AL357568.2 ENSG00000185834 ANKRD65 ANKRD36B AC010976.1 HSP90B3P MAST4 MLYCD GPR157 LTA4H DDX54 PEX16 AS3MT GBP5 PCGF6 GALNT17 LRRC37A5P M1AP SDHB FAM24B PPP1R8P1
RNA5SP390 SP1 EPS15L1 ENSG00000253618 ZWINT POU6F2 SIRT1 YIPF1 ENSG00000215158 MIR3193 RABGEF1P2 SSTR5-AS1 RPEP2 VPS16 RPL29 COL12A1 CPEB2-DT ZNF280C OSTF1 DNAJC27-AS1 SLC25A12 SAMTOR SLC43A2 COG5 LOC124902101
BUB3 AL162591.2 MIR4301 RPL39 TJP3 EI24 FLI1 ENSG00000215840 ALG3 XIRP2 AC068768.1 AC079070.1 MUC6 KATNB1 LRRC7 FASN DGKD WDR91 USP48 AP3S2 AF121898.1 SRPK2 SOHLH2 PDE4D LIMD1
ERGIC2 RNA5SP494 AC099786.1 EIF4A2 C1orf226 UGT1A9 MIR4711 RPL7AP80 WDR3 ENSG00000262402 FBLN5 FRG1-DT GTF3C2-AS2 C2CD2L LOC646548 ATP5PO BCL2L2 ENSG00000277496 AC130650.2 RPL10 ITGB3BP ZNF436-AS1 LOC100421336 SKAP2 CFAP68
FANCM OR11M1P BST1 ZSCAN5C CEP20 RAPGEF4 ENSG00000254811 KCTD13 MIR570 ENSG00000248821 AC011495.3 ENSG00000277670 MAP3K14 DRC4 AC024060.1 INTS10 CKAP2LP1 ARHGAP27 AC011525.1 APP-DT AC233266.2 RPS3 CCNK ENSG00000274396 FGL2
ITM2B SPATA31A6 ANKIB1 ENSG00000250900 PPM1D SPRTN ACSS3 TRIM59-IFT80 ENSG00000230444 RN7SL300P ASTN2-AS1 PSMA5 LOC105375635 HFM1 TACC3 SSB AL160286.3 RN7SL399P SMARCC2 LINC02481 MYT1L RALBP1 ENSG00000279691 AC106864.1 CYTOR
TUBA1C HAVCR2 RNA5SP495 ENSG00000244560 ENSG00000230718 HSPA4 PIMREG ARHGEF10 ENO3 CHCT1 DONSON MOV10L1 CENPL ENSG00000279598 NUDT21 MYO10 PRPF39-DT RNF213 SLC27A6 SMPD4P2 PPIC ZBTB40 BORCS7 AL023653.1 QTRT2
ENSG00000150526 PSD3 EIF2S1 UBC LINC02074 MCUB ASTN2 ENSG00000272933 TIMP3 USP34-DT LINC01980 ENSG00000232167 ENSG00000228839 SNRNP27 MRFAP1 AL691403.2 PPP1R3B DYNLT5 ARHGAP6 RNU6-881P SRRM1 CDK5RAP3 TBC1D5 ESF1 PELATON
AC090826.2 ACSBG1 LDLRAD3 ENSG00000233871 AVPI1 LINC01892 FADS3 PRODHLP AANAT MIR1285-1 AC118553.1 ASIC3 SNORA17A CNOT4P1 TAF9B BCKDK RP1 CFTRP2 KIAA0232 LOC105372988 NCK1-DT ZNF507 AL139286.2 OCIAD1 LCT-AS1
PIGM COG8 PTK2B RHOJ ING3 ZNF548 STRADA STIM1-AS1 ENSG00000205596 ENSG00000250500 HS1BP3 TIMM21 LINC02126 MMP19 AL136309.4 ENSG00000245385 FXYD6 AL807752.2 LZTS1 RFX5 REV3L PITPNC1 RSAD1 TEAD1 RN7SKP11
ENSG00000151327 ZDHHC5 CROCCP2 IFT140 STAG3L4 MIA3 DCLRE1A SLC20A1 AC009035.1 ENSG00000280671 PGM5P2 ETNK2 KCTD10 ARB2A EEF1B2P6 RNF170 MYMX SLC9B1 MIR335 RPL23 LRRN4CL TOM1L1 LINC00362 IFT22 IRF5
CEACAM19 RHBG ENSG00000234680 AC023310.4 ELMO1 ENSG00000251427 ENSG00000279212 ZFP91 USPL1 TCF25 SLC27A3 MRPL53 RANBP17 ENSG00000273623 EIF5 TMEM259 CXCL5 EIF6 ENSG00000159239 TMEM69 ENSG00000248457 AGAP2 RNU6-1094P UBXN7 ECM1
MIR4520-2 CHMP2A PIK3R1 SMC5 LENG8-AS1 VAMP8 RPS4XP16 ARHGEF39 DNAH3 POLR1HASP ABTB3 BCAP29 TBC1D2 AL136376.1 LARP7 XYLT2 KIF21A MTSS1 ENSG00000251639 ENSG00000280187 NPLOC4 TNR MTHFD2L CFAP418 PDCD4
ACOT8 ARID1B ENSG00000256557 FBXL13 LINC02288 ADRA2A ENSG00000251301 NUDT19P4 SERINC2 SNX30 SMG6 MRGPRG TOMM20 TK2 ACAP2 RN7SKP168 CDKN2C PACS1 TTC24 ZNF280A OSBPL9 TP53TG1 CHRNG PTPRR TMED7-TICAM2
NRROS HSPA9 AC008572.1 ENSG00000279586 MOB3C XRCC4 LINC02723 CCDC85A RHEBP3 SLC25A26 ADO CHRNE SRRT SNORA26 DUOXA1 ENSG00000259621 TRIM59 PPCDC TMBIM1 ULK2 ZNF740 LINC02945 ENSG00000267768 ENSG00000233860 ENSG00000211678
ADAM15 DDX41 PDE4B LOC100420775 MIR4477A MLPH ENSG00000283162 CSNK2A1 SYT17 LINC01013 NAP1L4 LOC105369167 CDC37L1-DT ENSG00000250938 TTLL5 RNF145 STARD13 A2M ENSG00000259084 ZC3H11A CCNE2 PTPN12 RN7SL169P AC004542.1 AC011753.2
JPT1 ENSG00000258086 SMIM45 DDX11 ENSG00000233720 COL8A1 ADRB1 RMI1 ANAPC15P2 RHOC AP1M1 SNF8 SPECC1 ELOA-AS1 ENSG00000205056 LINC01547 CSMD2 PRR14 ENSG00000244490 MIR657 RARA-AS1 RDH10 ENSG00000204670 SIPA1L1-AS1 CDH7
EGLN1 OSCAR ATP5MG CAMKMT ZZZ3 RBIS ADAMTS4 ACYP2 CHD4 C15orf61 PCYT1A ENSG00000225675 CLDN6 ENSG00000279310 WBP11 ITGAV WDR12 RNU6-562P PCDHGA10 LINC02747 TARBP2 HIF3A ENSG00000260572 ENSG00000249293 Z83818.2
ARMH1 DIPK1A FSHR RIPOR3 RNU6-369P ENSG00000250933 CLSPN ENSG00000258828 SIN3A AC106873.1 ABAT MYL6B-AS1 ENSG00000234016 LOC100129456 RPS18 LINC02880 KPNA4 RNA5SP86 LINC01871 LGALS1 LINC00222 TM2D1 APOBEC2 EGR3 MEST
STXBP5-AS1 SNORD116-14 TNNT3 ENSG00000257915 ENSG00000279527 TBC1D9B AC022884.1 MT-ND5 ENSG00000278893 AL021707.5 LINC02971 ENSG00000223935 RWDD1 MIR9500 LPCAT4 TYK2 ENSG00000235595 LINC01339 HES6 ENSG00000273015 AL161772.1 SLC37A3 TMEM14B CEP70 ENSG00000267287
KCTD17 MIR22HG ROBO4 ENSG00000224291 MCOLN3 WDCP PPP4R3A ENSG00000275948 MLLT6 PLEKHH1 AC022778.1 ATAD2 IPCEF1 ENSG00000176659 AC089999.2 FGF7 SVIL ENSG00000248846 CLIP2 VN1R92P AC144450.1 WDR5 ENSG00000254450 AK5 FOXRED2
FJX1 ENSG00000269403 COPS9 FBXO7 DLX2 MTMR9LP ZEB1 ENSG00000225293 HIBADH SYNPO2L AC008280.3 EARS2 MIR153-1 LOC401703 AC008735.4 PIP4P2 RN7SKP297 AL138767.2 MYO3B-AS1 NCOR1 MIR4470 EPHA2 GSAP PLBD2 ENSG00000215871
ICA1L PCSK5 DNAJC16 LAMB3 CENPE YIPF3 BET1 SPX TOGARAM2 ENSG00000227563 CTTNBP2NL C1orf21 ENSG00000251569 SRL GPR39 LGI1 CWC27 RNF6 MIR4466 MORF4L2 HSPB3 WASHC4 ENSG00000226041 ELP2 STXBP1
CAPN2 ENSG00000278959 ENSG00000231160 ABLIM1 SGSM3 NPAS3 ARHGAP21 NPL LRRC14 LPAR4 MTO1 LOC110467521 ZNF142 NIFK-AS1 GABRR1 NPDC1 ENSG00000257345 GABARAP SEC13 ATP1A1 PHLDB1 AL365181.4 PPP1R13L ZNF461 ZNF702P
CCDC88A ATP6V1B1-AS1 AC019131.1 MYCNUT ASH2LP3 SERINC3 ZBTB43 ZNF598 UBE2N NCAM1-AS2 MDM4 AC100871.2 ATF7 H3C9P LOC100506474 ENSG00000201078 CLEC12B RPL11P4 RN7SL827P COX7C NSMCE1 NELFA ENTPD6 MFSD2A ENSG00000229204
NPEPPS ENSG00000217653 AC016717.2 RN7SL615P AC092162.2 RPL8 AC005703.4 SMPDL3A AC084781.1 AMER1 DPP9 HAUS2 ADAMTS17 MXI1 PEX5L ENSG00000256155 TFRC ENSG00000259675 ENSG00000274500 ZNF211 PCDH9 ANKLE2 SGCG FLVCR1 CAV2
ENSG00000232114 PDK2 TGOLN2 PTH2 RNU6-642P ENSG00000227589 ENSG00000231369 LOC105369728 AC027088.1 ZNF134 ENSG00000231525 RN7SL668P CPNE2 VDAC1 SYDE1 ZNF26 TMEM202 ENSG00000253981 ENSG00000260650 MUC19 CRYZ TSTD1 TRIM25 MIR4645 FXYD6-AS1
RNU6-554P BCL2L15 CTNNAL1 TMPO FRYL ENSG00000268412 TRBV12-2 ARAP1 RNA5SP350 EIF2B5 EOLA1-DT OR8B5P ENPEP CASTOR3P DARS1 AC024619.1 TUBGCP4 ENSG00000283224 CECR3 LINC01770 PDE3A RAB19 ENSG00000280161 LINC01361 PALLD
COMMD9 PGS1 SYNPO BIRC6-AS2 SAXO4 MT-TK HPS4 BTG1 SEL1L3 MT-ND3 ZCWPW2 ABHD12 IGFL1 AP003100.1 EEF1A1P25 UGP2 RPL35AP10 DENND2C TRAJ5 HSP90AA1 WDR18 ENSG00000228616 AP001437.1 TM4SF19 LYSMD1
RAP2C OPA3 ZBTB14 RN7SKP1 THAP4 AC005757.1 TRMT44 ENSG00000282836 MCAM WDR83OS ARID5A RNU6-775P PIK3C2A LBX2 RPUSD3 GOT1 FYN ENSG00000166272 DNAH11 ENSG00000232228 DLX1 ENSG00000226161 TBL1XR1 CSGALNACT1 TFF3
HROB ATL2 CASC18 MTMR3 LOC124900561 LINC00636 C18orf63 AC138932.5 GGTA2P MED10 AP4B1 NSD2 CELF3 ENSG00000253968 AC015813.1 SNORA80B HSPB9 TEFM AL136090.1 LINC01234 ENSG00000234076 ENSG00000202360 FBXO33 RPL23AP81 KBTBD3
ENSG00000273536 UNC50 PTPRG-AS1 RNU6-1257P AL356740.3 TMEM248 ARPC1B PARD6B ENSG00000263126 AC132803.1 FABP5P5 TTF2 SUPT5H LRATD1 GART AC073896.4 CHRNA2 STK17B TMEM131L ENSG00000228624 ZNF444 RNU1-2 NOC4L ARTN SLC7A2-IT1
GLT6D1 ENSG00000239443 ENSG00000227036 PTBP1 RPL36AP14 UQCC1 ENSG00000262099 ENSG00000230021 CEBPZ LOC100507053 STC1 FAM222A COL6A4P1 MIR34C TYMS IGF1R SNORD14C WRNIP1 ENSG00000220660 CLSTN2 MIR17HG DENND2A AL360012.1 CHKB-DT PARP8
ADAR SENP8 MRPL1 PHACTR3 ENSG00000280403 SMPD2 CFAP97D1 ODF2L EGOT TAF1A-AS1 NAV2 MINDY4 AF111167.1 HABP4 ENSG00000262235 NGDN MYO5BP2 AL357033.3 SLC26A3 AC110760.1 CUL5 NCBP1 BAZ1B IL2RG DOK7
AK2 NUBP2 AC092687.2 RNU4ATAC7P PTPA ENSG00000227790 ENSG00000219487 ASCL3 EEPD1 TWF2-DT PBX3 ENSG00000277444 LHB POP7 AL390816.2 ENSG00000282912 MYO15A PPP3R1 PMPCB NCAPH GRIN3A NTSR1 TMBIM6 LINC02408 AC010099.4
CCDC182 RGS16 SLC39A3 RTL8B HMBOX1 SPATA13 MEGF10 AL391497.1 ENSG00000275515 AC055811.3 RNF24 TRIM62 EIF3K ARL6 MAP7D3 PHC1 SRSF3 ANKRD34A PLPPR3 SKAP1 STRIP1 NR2C2 LINC01895 NAGLU ENSG00000242272
DMAC1 ZNF747 ACLY NEDD4L TSHZ2 ROGDI KREMEN1 RN7SL624P LAMA5 CHD2 WDR54 MPDZ LMOD3 ENSG00000249216 ALK ENSG00000255513 ZNF736 CLUHP3 CAB39 ENSG00000243024 MYH2 EDIL3-DT CSNK1E MARVELD1 ENSG00000257921
ABHD6 KBTBD7 VEPH1 ENSG00000224312 POLR2B AAMDC LOC105379327 RWDD4 RPLP0P2 TFG NCF4 ENSG00000280571 AL021707.3 TRIM11-AS1 CKS2 MIR4669 AC012510.1 FCRLA LINC00868 LINC02603 SLC30A5 RNA5SP22 ARPIN CACNA2D1-AS1 MYO5A
OAT LOC646012 KLF13 ADORA2A PTK6 AC123595.1 CIZ1 ENSG00000226186 AP001496.2 STAM MTPAP NHSL2 POLD4 TNNI2 DUSP6 ALG8 CPSF3 XRRA1 RPL5P12 LINC03099 RN7SKP14 MRPL11 ENSG00000258656 ENSG00000241489 PPT1
ACOX1 OR51F1 NR4A2 ENSG00000223734 STAG3L5P LOC100420531 HIKESHI HMGCL CREB5 RAMP1 RAET1M AC120498.8 PPP1CA ATP8B4 ENSG00000281348 TOR1A MIR541 MDM2 ZNF589 Z73495.1 POLB ENSG00000260714 NKAIN4 AC015795.1 ATF7-NPFF
ENSG00000269786 TTC7B-AS2 RPL41 MAGEL2 AC131254.2 PHTF2 KRTAP4-6 PHF5A MUL1 ALPL NDUFB2-AS1 LINC01427 CUZD1 ENSG00000275157 ETFB UHRF1 UBE2D2 ENSG00000230400 ST3GAL6 MSN ZNF487 ASPSCR1 MTARC1 JPX MIR6765
SMG5 PRXL2C INPP5K FNDC1-AS1 PREP GCFC2 ENSG00000267692 LINC02944 FAM167B RNU5E-3P TRGV7 LINC01121 TSSC2 FRMD4B OGG1 AL137024.1 RNU6-999P AL512408.1 GTF2IRD1 AL353613.1 STK36 FOXJ1 PTGFRN FGFBP2 LOXL3
ZC3H10 PAF1 RAE1 CCL13 TRDV3 RN7SL845P ZNF17 RNPC3-DT PLEKHA8 AC006017.1 PIGP NOAZFP NMBR AC073525.1 PNPLA6 ASMER1 AC109462.1 ARID2 ENSG00000225949 PSMD11 RAB11FIP2 ADAMTS1 CDC40 AL353771.1 AC090912.3
TSEN15 ATP2B4 ENSG00000263063 MAEA COXFA4 IGLV1-44 EFR3B ARHGAP5 ARFGAP1 GNL2 FRMD8 MALT1 SVBP ENSG00000270891 TRADD SLC6A6 SEPTIN7P13 AL449043.1 SRGAP3 ENSG00000224911 TRIM56 ENSG00000232943 WEE2-AS1 LINC01654 RNU4-29P
DEFB115 CIAO2B H2AC7 LOC124905349 LINC01870 DAPK1 GUCA2B MARCHF9 LOC124902108 C8orf58 VPS37D DDHD1-DT ENSG00000257920 RANBP3L AP003469.3 BCAR3 AC118658.1 RNU6-789P KIF16B KRT18P37 PEX1 ENSG00000256950 AC016405.2 ENSG00000227538 PPP6R1
CSTF2 ENSG00000237557 KIFC1 AC034198.2 SNORD114-10 C2orf42 ZC2HC1C RN7SL41P ENSG00000250519 ENSG00000271196 ENSG00000186493 MUC13 DMBX1 RUFY1 MN1 TERF1 HOOK2 ENSG00000224361 LURAP1L-AS1 AC005005.4 BATF2 INTS13 TRAF3IP2 MAN2C1 PIWIL2
CLUHP10 H3P32 CCDC28A ZNF772 SMAD3-AS1 ARL6IP6 COX15 CRTC3-AS1 AL133481.3 ENSG00000225336 KCNH1 ADAMTS7P4 PGLYRP4 FHOD3 EIF2AK1 ENSG00000250080 SYNGR1 ENSG00000236292 SYNPO2 IFI35 PRKCH ENSG00000227725 TMEM232 SGSM2 ENSG00000273618
BARX1 HAVCR1P2 KCNF1 ANP32E ENSG00000258728 MRLN NOSTRIN DENND2B ENSG00000186940 AC013762.1 ENSG00000253889 ABCA7 ZNF24 ARNT2-DT CA12 SCHIP1 PNMT AC091027.1 FBXL19 FRMPD1 AUH DYNLRB1 LINC02071 ENSG00000215156 ASB5
MCHR1 AC105105.1 PAWR ENSG00000235525 SFMBT2 HDAC11 PABPC4 RPS13P8 BLOC1S2 SLC17A7 SLFN12 SLC33A1 EFCAB14-AS1 CCDC169 TESPA1 UNC5C RPL18 TMEM17 ZNF829 LPIN1 TSPAN33 HNRNPA2B1 SCN7A R3HCC1 PFDN2
PCYOX1 MT-ND4 ZBTB39 ESM1 AGA AC004946.2 ENSG00000178457 LSP1 AKAP1-DT ENSG00000244649 ENSG00000239944 AC013652.2 FAU MAT2A STK33 OPN4 LOC102723305 ANKHD1 SHC1 FGFR1 ASB2 LINC01128 MTG2 AC116903.1 RHBDF2
HIPK1 MAFG RNF183 CETN3-AS1 SHKBP1 TCEA2 CDH4-AS2 WARS1 VAV3 SYT8 ATRN RN7SKP174 AL161725.2 ENSG00000228548 RNFT1 MFAP3 PAN2 PHOSPHO1 RN7SL556P CCDC80 CARD6 FLVCR2 ESRRG NOP14 TRIM75
AC073655.1 AF131216.4 RPS18P7 NCS1 LOC105375875 RBM22P13 PKM TRABD2B ELF2 CD101 AC093702.1 INTS12 PITPNB RRP12 ZNF138 APMAP BFAR C6orf118 ZNF791 SF3A3 KIF26B AL157400.1 ARID1A MRPL20-AS1 EIF4G1
AC110716.1 RNU7-124P SPATA18 KHSRP ENSG00000254699 IFT57 SNRPGP8 TGM1 SFXN5 PRRT2 USP7 CCNJL ENSG00000279754 TOX NINJ2-AS1 TTC7B-AS1 GLS RNU6-349P PPIP5K2 ENSG00000226981 AHSA1 NXPH3 STX18-AS1 PTPDC1 ENSG00000267426
AC104393.1 LOC124901990 ZNF781 PUS10 SMIM13 STING1 ENSG00000253126 ASB16-AS1 ENSG00000236519 AC002401.4 RSRC2 GAPDHP57 LONP1 ENSG00000233730 ACTR3B AP003550.1 ENSG00000260742 PIK3CB TBCB PBXIP1 SRRD CAPN14 ENSG00000279901 PLCE1 ENSG00000232259
ARID3A RN7SL420P ENG BX284668.6 ANGPTL2 CDK15 AC025283.2 HCG27 GMDS TRAPPC12 LRRN3 ASAH2B SENP2 DCDC2B METTL15 ENSG00000249942 ENGASE ATP6V1B1 ENSG00000182621 BRD10 PCDH1 DDX39A ABCA3 ENSG00000229407 IRX2
PTGES2-DT BAG4 ZNF407-AS1 CACNB1 PAXBP1 ERMP1 ITGA7 ERBB3 ENSG00000253912 PPARA MEDAG TECPR1 RNVU1-3 RAB4B BCL11A MTCH1 EBAG9 GAL3ST4 SUSD1 SLC33A2 LETMD1 NDUFA5 TXNRD2 GSX1 CAGE1
